PMC7244323-elife-55325-supp3.xlsx-This Paper TP53-KO-Gene TP53
Homo sapiens, Enrichr library Rummagene transcription factors

Study: PMC7244323
Set type: gene sets mined from supplementary tables of open-access papers
Resource: https://rummagene.com/

Genes (978):
ABL1 ABRAXAS1 ABRAXAS2 ACD ACTL6A ACTR5 ACTR8 ADH5 AICDA AKAP8 ALDH2 ALKBH1 ALKBH2 ALKBH3 AMN1 ANKRD28 ANKRD44 ANKRD52 ANP32E APAF1 APBB1 APC APEX1 APEX2 APLF
APOBEC1 APOBEC2 APOBEC3B APOBEC3D APOBEC3F APOBEC3G APOBEC3H APTX ARID1A ARID1B ARID2 ASCC1 ASF1A ASF1B ASH1L ASH2L ATAD5 ATF2 ATM ATMIN ATP23 ATR ATRIP ATRX ATXN3
ATXN7 AUNIP BABAM1 BABAM2 BAP1 BARD1 BAZ1A BAZ1B BCAS2 BCCIP BCLAF1 BEND3 BLM BMI1 BOD1L1 BPTF BRAP BRAT1 BRCA1 BRCA2 BRCC3 BRD1 BRD2 BRD4 BRD7
BRD8 BRDT BRIP1 BTG2 BUB1B CAND1 CASP3 CBX1 CBX3 CBX4 CBX5 CCNA1 CCNA2 CCNB1 CCNB2 CCNB3 CCNC CCND1 CCND2 CCND3 CCNE1 CCNH CCNO CDC25A CDC25B
CDC34 CDC5L CDC7 CDCA5 CDIN1 CDK1 CDK12 CDK2 CDK4 CDK7 CDK8 CDK9 CDKL5 CDKN1A CDKN1B CDKN2A CDKN2D CEP164 CEP57 CEP63 CETN2 CGAS CHAF1A CHAF1B CHD1L
CHD3 CHD4 CHEK1 CHEK2 CHFR CHRAC1 CHTF18 CIB1 CLK2 CLSPN CNOT4 CNOT7 COL1A1 COMMD3-BMI1 COPS2 COPS3 COPS4 COPS5 COPS6 COPS7A COPS7B COPS8 CREBBP CRY1 CRY2
CSNK1D CSNK1E CSNK2A1 CSNK2A2 CSNK2A3 CSNK2B CTC1 CTCF CUL1 CUL2 CUL3 CUL4A CUL4B CUL5 CUL7 CUL9 CXXC1 CYREN DAXX DBF4 DCAF11 DCLRE1A DCLRE1B DCLRE1C DCUN1D1
DCUN1D2 DCUN1D3 DCUN1D4 DCUN1D5 DDB1 DDB2 DDX1 DDX11 DDX11L8 DDX12P DICER1 DKC1 DLGAP5 DMC1 DNA2 DNAJC2 DNMT1 DNTT DPY30 DROSHA DSCC1 DTX1 DTX2 DTX3 DTX3L
DTX4 DUT DYNLL1 ECT2 EEPD1 EID3 EIF4A1 ELOA ELOB ELOC EME1 EME2 EMSY ENDOV ENY2 EP300 EP400 ERCC1 ERCC2 ERCC3 ERCC4 ERCC5 ERCC6 ERCC6L ERCC6L2
ERCC8 ESCO2 ETAA1 EXD2 EXO1 EXO5 EYA1 EYA2 EYA3 EYA4 EZH2 FAAP100 FAAP20 FAAP24 FAF1 FAN1 FANCA FANCB FANCC FANCD2 FANCE FANCF FANCG FANCI FANCL
FANCM FBH1 FBXO22 FBXW7 FEN1 FIGNL1 FOXM1 FOXN3 FOXO3 FZR1 GABBR1 GADD45A GADD45G GAR1 GEN1 GLG1 GPI GPS1 GTF2H1 GTF2H2 GTF2H2C GTF2H2C_2 GTF2H3 GTF2H4 GTF2H5
H2AX H2AZ1 H3-3A H3-5 HDAC1 HDAC10 HDAC2 HDAC3 HDAC4 HDAC9 HELB HELLS HELQ HERC2 HES1 HFM1 HINFP HIPK1 HIPK2 HLTF HMGA1 HMGA2 HMGB1 HMGB2 HMGN1
HNRNPK HNRNPUL1 HNRNPUL2 HPF1 HPRT1 HUS1 HUS1B HUWE1 ID3 IGHMBP2 ING4 INO80 INO80B INO80C INO80D INO80E IP6K3 KAT2A KAT2B KAT5 KAT8 KDM1A KDM2A KDM4A KDM4D
KDM4E KDM4F KDM5A KEAP1 KLHL15 KMT2A KMT5A KMT5B KMT5C L3MBTL1 LATS1 LATS2 LCOR LIG1 LIG3 LIG4 LMNA MACROH2A1 MACROH2A2 MAD2L2 MAPK14 MAPK8 MAPKAPK2 MARK3 MASTL
MAU2 MBD4 MBTD1 MCM10 MCM2 MCM3 MCM3AP MCM4 MCM5 MCM6 MCM7 MCM8 MCM9 MCPH1 MCRS1 MDC1 MDM2 MDM4 MEN1 METTL3 MGMT MLH1 MLH3 MMS19 MMS22L
MNAT1 MORF4L1 MORF4L2 MPG MPLKIP MPZ MRE11 MSH2 MSH3 MSH4 MSH5 MSH6 MTA1 MTA2 MTA3 MTOR MTREX MUS81 MUTYH MVP MYBBP1A NABP1 NABP2 NAE1 NBN
NCAPD2 NCAPD3 NCAPG NCAPG2 NCAPH NCAPH2 NEDD8 NEIL1 NEIL2 NEIL3 NEK1 NEK11 NEK6 NEK8 NEK9 NELFB NFATC2IP NFE2L2 NFRKB NHEJ1 NHP2 NIPBL NLK NONO NOP10
NOTCH1 NOTCH2 NOTCH3 NOTCH4 NPM1 NSD2 NSMCE1 NSMCE2 NSMCE3 NSMCE4A NTHL1 NUDT1 NUDT16L1 OGG1 OPRM1 OR10AD1 OR10G2 OR10H1 OR10H2 OR10H3 OR10H4 OR10H5 OR10Q1 OR10S1 OR10T2
OR10V1 OR10Z1 OR11H6 OR13A1 OR13C9 OR13J1 OR1A1 OR1A2 OR1D2 OR1D4 OR1D5 OR1E1 OR1E3 OR1F1 OR1F2P OR1I1 OR1L4 OR1L6 OR1N1 OR2B11 OR2F2 OR2L13 OR2L2 OR2L3 OR2L5
OR2L8 OR2T2 OR2T29 OR2T35 OR2T4 OR2T5 OR2V2 OR4A47 OR4A4P OR4A5 OR4A8 OR4B1 OR4C11 OR4C45 OR4C46 OR4D1 OR4D5 OR4D6 OR4F15 OR4F16 OR4F21 OR4F29 OR4F3 OR4F6 OR4K1
OR4L1 OR4N5 OR4P4 OR51B4 OR51F1 OR51G2 OR51I1 OR51I2 OR51M1 OR52A5 OR52B2 OR52B4 OR52H1 OR52I1 OR52I2 OR52K1 OR52K2 OR52L1 OR52L2P OR52M1 OR52N5 OR52R1 OR56A3 OR56B1 OR5A2
OR5AK2 OR5AK3P OR5AN1 OR5AP2 OR5AR1 OR5B3 OR5L1 OR5L2 OR5M1 OR5M10 OR5M9 OR5T1 OR6B1 OR6B2 OR6C6 OR6C74 OR6K2 OR6K3 OR6K6 OR6N2 OR6X1 OR7A10 OR7A17 OR7D4 OR7G3
OR8B2 OR8B3 OR8B8 OR8D2 OR8G1 OR8G5 OR8J2 OR8J3 OR8K3 OR8U1 OR8U3 OR8U9 OR9G1 OR9I1 ORC2 OTUB1 OTUB2 OTUD7B PABIR1 PAGR1 PAK1 PALB2 PARG PARK7 PARP1
PARP14 PARP2 PARP3 PARP4 PARP9 PARPBP PAXIP1 PAXX PBRM1 PCID2 PCNA PDS5A PDS5B PER1 PER2 PER3 PGBD5 PHF11 PHF3 PHIP PIAS1 PIAS2 PIAS3 PIAS4 PIF1
PIN1 PINK1 PINX1 PLK1 PLRG1 PML PMP22 PMS1 PMS2 PNKP PNN POLA1 POLB POLD1 POLD2 POLD3 POLD4 POLE POLE2 POLE3 POLE4 POLG POLG2 POLH POLI
POLK POLL POLM POLN POLQ POLR2A POLR2B POLR2C POLR2D POLR2E POLR2F POLR2G POLR2H POLR2I POLR2J POLR2J2 POLR2J3 POLR2K POLR2L POT1 PPM1D PPM1G PPP4C PPP4R1 PPP4R2
PPP4R3B PPP4R4 PPP5C PPP6C PPP6R1 PPP6R2 PPP6R3 PRDM10 PRDM7 PRDM9 PRIMPOL PRKCG PRKDC PRKN PRMT1 PRMT6 PRMT8 PRPF19 PSIP1 PSMD14 PSME3 PTEN PTPN2 PXMP2 RAD1
RAD17 RAD18 RAD21 RAD23A RAD23B RAD50 RAD51 RAD51AP1 RAD51B RAD51C RAD51D RAD52 RAD54B RAD54L RAD54L2 RAD9A RAD9B RADX RAG1 RAG2 RAP1A RASSF7 RBBP7 RBBP8 RBM7
RBX1 RECQL RECQL4 RECQL5 REV1 REV3L RFC1 RFC2 RFC3 RFC4 RFC5 RFWD3 RHNO1 RHO RIF1 RING1 RMI1 RMI2 RNASEH2A RNF10 RNF111 RNF113A RNF126 RNF146 RNF168
RNF169 RNF17 RNF2 RNF20 RNF4 RNF40 RNF7 RNF8 RPA1 RPA2 RPA3 RPAIN RPS27L RRM1 RRM2 RRM2B RTEL1 RTF1 RTF2 RUVBL1 RUVBL2 SAE1 SALL4 SAMHD1 SCAF11
SCAF4 SCAF8 SCAI SENP2 SENP6 SENP7 SENP8 SERBP1 SET SETD2 SETDB1 SETMAR SETSIP SETX SF3B1 SFPQ SFR1 SGF29 SHLD1 SHLD2 SHLD3 SHPRH SIN3A SIRT1 SIRT2
SIRT3 SIRT4 SIRT5 SIRT6 SIRT7 SKP1 SLBP SLF1 SLF2 SLFN11 SLFN13 SLX1A SLX1B SLX4 SLX4IP SMARCA2 SMARCA4 SMARCA5 SMARCAD1 SMARCAL1 SMARCB1 SMARCC2 SMARCD1 SMARCE1 SMC1A
SMC1B SMC2 SMC3 SMC4 SMC5 SMC6 SMG1 SMG6 SMUG1 SOD1 SP100 SP140 SP140L SPIDR SPO11 SPRTN SPTBN1 SSBP1 SSBP2 SSBP3 SSRP1 STAG1 STAG2 STN1 SUMO1
SUMO2 SUMO3 SUPT16H SUPT4H1 SUPT5H SUPT6H SUV39H1 SUV39H2 SWI5 TADA2B TADA3 TAF1 TAF1L TAF6L TAF9 TAOK2 TAOK3 TCEA1 TCOF1 TDG TDP1 TDP2 TELO2 TEN1 TENT4A
TEP1 TERF1 TERF2 TERF2IP TERT TET2 TFPT THOC1 THOC2 THRAP3 TICRR TIMELESS TINF2 TIPIN TNKS TNP1 TONSL TOP1 TOP2A TOP2B TOP3A TOP3B TOPBP1 TOPORS TP53
TP53BP1 TP63 TP73 TPP1 TPTEP2-CSNK1E TRAIP TRAPPC13 TREX1 TREX2 TRIM28 TRIM29 TRIM34 TRIM65 TRIP12 TRIP13 TRRAP TTI1 TTI2 TYMS UBA1 UBA2 UBA3 UBB UBC UBE2A
UBE2B UBE2C UBE2D1 UBE2D2 UBE2D3 UBE2F UBE2I UBE2K UBE2M UBE2N UBE2NL UBE2R2 UBE2S UBE2T UBE2U UBE2V2 UBE2W UBR5 UCHL3 UCHL5 UHRF1 UHRF2 UIMC1 UNG UPF1
USP1 USP10 USP11 USP13 USP14 USP15 USP20 USP22 USP26 USP28 USP3 USP34 USP37 USP4 USP44 USP45 USP47 USP48 USP5 USP51 USP7 UVRAG UVSSA VCP WAPL
WDR48 WDR70 WDR76 WEE1 WRAP53 WRN WRNIP1 XAB2 XPA XPC XRCC1 XRCC2 XRCC3 XRCC4 XRCC5 XRCC6 YBX1 YTHDF2 ZBTB2 ZBTB32 ZDHHC16 ZMPSTE24 ZMYM3 ZMYND8 ZNF451
ZNF827 ZRANB3 ZSWIM7
